hsa-miR-517b-3p
Homo sapiens, DIANA-TarBase v9

Targets supported by HITS-CLIP (39):
- KPNA4 (karyopherin subunit alpha 4)
- H4C12 (H4 clustered histone 12)
- SUCO (SUN domain containing ossification factor)
- FLNA (filamin A)
- MYOF (myoferlin)
- REV1 (REV1 DNA directed polymerase)
- BTBD7 (BTB domain containing 7)
- KIF2A (kinesin family member 2A)
- TSC22D2 (TSC22 domain family member 2)
- USP1 (ubiquitin specific peptidase 1)
- PRKCA (protein kinase C alpha)
- NAA15 (N-alpha-acetyltransferase 15, NatA auxiliary subunit)
- ZFAND6 (zinc finger AN1-type containing 6)
- BLTP1 (bridge-like lipid transfer protein family member 1)
- MED13 (mediator complex subunit 13)
- PHF13 (PHD finger protein 13)
- PHF20 (PHD finger protein 20)
- PDE3A (phosphodiesterase 3A)
- SAR1B (secretion associated Ras related GTPase 1B)
- SCFD1 (sec1 family domain containing 1)
- IGF2BP3 (insulin like growth factor 2 mRNA binding protein 3)
- PEA15 (proliferation and apoptosis adaptor protein 15)
- DDX1 (DEAD-box helicase 1)
- CDKN1C (cyclin dependent kinase inhibitor 1C)
- TOP2B (DNA topoisomerase II beta)
- TM4SF1 (transmembrane 4 L six family member 1)
- DCAF12 (DDB1 and CUL4 associated factor 12)
- GLCCI1 (glucocorticoid induced 1)
- MAPK6 (mitogen-activated protein kinase 6)
- UBR5 (ubiquitin protein ligase E3 component n-recognin 5)
- POLG (DNA polymerase gamma, catalytic subunit)
- HS6ST2 (heparan sulfate 6-O-sulfotransferase 2)
- RAB18 (RAB18, member RAS oncogene family)
- ZCCHC4 (zinc finger CCHC-type containing 4)
- PRTG (protogenin)
- ZFP36L2 (ZFP36 like 2 zinc finger CCCH-type)
- ACSL4 (acyl-CoA synthetase long chain family member 4)
- HMBS (hydroxymethylbilane synthase)
- POLGARF (POLG alternative reading frame)
